Organism: Homo sapiens
Source: Enrichr library Rare Diseases AutoRIF ARCHS4 Predictions
Set type: genes associated with a disease
Resource: https://amp.pharm.mssm.edu/geneshot/

Genes (200):
CNTNAP1, RNF11, SCN1B, SLC17A7, KCNC3, MBP, WBP2, ZNF365, NRGN, MAPK8IP1, PPP2R5B, ATP2B2, MAP3K10, SYNPR, HPCAL4, DNM3, ADGRB2, KCNS1, GRM4, NDRG4, PPFIA4, NCS1, CARNS1, SYN2, SNAP25,
CPLX2, ATP6V0A1, PRRT2, JPH4, PTPN5, CASKIN1, IDS, CDK5R2, DNAJC6, ATP1A3, MCF2L, PKD1, RPH3A, SV2B, RP5-1187M17.10, SLC6A1, KCNT1, GNAO1, CHN1, SPTBN4, PREPL, CAMK2B, TEF, PAQR6, TMEM151B,
RAB11FIP4, DOCK3, GABRA1, EPB41, SRCIN1, BRSK1, SLC8A2, SLC1A2, FAM131B, FBXL16, CALM3, APLP1, KCNJ9, CEND1, CHD5, SERPINI1, NCDN, KIAA0513, STXBP1, FAM163B, SCAMP5, SNAP91, KNDC1, STX1A, LYNX1,
NPTXR, GDI1, SLC25A23, FAIM2, SNCB, AGAP2, CHRM1, KCNC1, BSN, GALNT17, TPPP, KCNH3, SLC6A17, TMOD2, KLC2, GABRD, PNMA8B, PHF24, CBLN3, PDZD4, UNC13A, DMTN, SCN2B, KIF3C, SEPTIN5,
RUNDC3A, KCNC2, RAPGEF4, MTURN, DIRAS1, KCNA1, EPB41L1, VAMP2, CABP1, SYT1, NAP1L2, HAPLN4, GPRC5B, ASPNAT, RBFOX3, RAB3A, HPCA, KCNA2, SLC6A7, CADM3, RASGRF1, GAS7, PRKCZ, GRIN1, RIMS3,
OLFM1, CDH22, PLEKHB1, CCK, SYP, RAP1GAP, KCNJ4, LGI3, DLG4, ENO2, PRKAR1B, B3GAT1, APBB1, MAPT, CLIP3, LMTK3, PPP3R1, GRIN2C, SNPH, CLCN4, KIF5A, YWHAH, SLC12A5, CLSTN3, SYN1,
TMEM151A, CAMKK2, KCNQ2, TOLLIP, RAB6B, CPLX1, TMEM59L, KIF1A, JPH3, IQSEC3, PPP2R2C, ATP2B3, HCN2, MAP1A, PCDHGC5, PACSIN1, STX1B, TMEM130, NAPB, MAPRE3, ADAM11, PHYHIP, SLC22A17, DLGAP1, PI4KA,
CA11, ABCA2, NDRG2, NPTX1, AK5, CPNE6, SEPTIN4, GABBR1, SCN2A, SH3GL2, NRXN2, SV2A, TSPAN7, UNC5A, DNM1, MAPK8IP2, DIRAS2, PSD, NGEF, CAMK2A, SULT4A1, SYNGR1, THRA, CALM1, VSNL1

Set: Dystonia 4 torsion autosomal dominant type
